gga-miR-1665
Gallus gallus, miRDB v6.0

Method: targets predicted by MirTarget, scored from 50 to 100; a score above 80 is most likely real

Predicted targets, score 80 to 90 (21):
BRWD3, CDKL5, CIB2, CLK2, DIXDC1, ERICH1, GOLPH3, GRHL2, LOC419074, MAST4, PHF21B, PIP5K1B, QRICH1, RNF38, SLC12A2, STK36, TMEFF1, UNC5A, VDAC2, VDAC3, ZC2HC1B

Predicted targets, score 90 to 100 (11):
ITGB1, PPP2R2D, CDH11, PTPN1, SEH1L, NUMB, TOR3A, SYNGAP1, HN1L, CAB39, ABHD17B

Transcript models since retired from RefSeq, score 80 or more (27):
- XM_004939910
- XM_004939911
- XM_015278958
- XM_015280274
- XM_015280276
- XM_015280277
- XM_015280279
- XM_015280285
- XM_015280286
- XM_015282881
- XM_015282882
- XM_015282883
- XM_015282884
- XM_015282885
- XM_015282886
- XM_015282887
- XM_015282888
- XM_015282889
- XM_015282890
- XM_015282891
- XM_015282892
- XM_015286943
- XM_015290033
- XM_015292484
- XM_015296332
- XM_418290
- XM_425553
